Disease: Embryo Loss
Species: Rattus norvegicus
Database: Rat Genome Database disease ontology annotations
Description: Early pregnancy loss during the EMBRYO, MAMMALIAN stage of development. In the human, this period comprises the second through eighth week after fertilization.
Identifier: DOID:9004994
Synonyms: blastocyst disintegration; disintegration of blastocyst; Disintegration of Embryo; Embryo Death; Embryo Deaths; Embryo Disintegration
Parent terms: is a Death; is a Spontaneous Abortions
Child terms with annotated genes: oocyte/zygote/embryo maturation arrest 15 (1); oocyte/zygote/embryo maturation arrest 16 (1)
Evidence codes: IDA direct assay; IEP expression pattern; ISO sequence orthology

Genes annotated directly (19):
- Cdk2 (cyclin dependent kinase 2): ISO from CTD PMID:35038060
- Cdkn1a (cyclin-dependent kinase inhibitor 1A): ISO from CTD PMID:35038060
- Cxcl12 (C-X-C motif chemokine ligand 12): ISO PMID:18384776
- Foxo3 (forkhead box O3): ISO from CTD PMID:35038060
- Gpx4 (glutathione peroxidase 4): ISO from CTD PMID:12566075
- Grk2 (G protein-coupled receptor kinase 2): ISO from CTD PMID:17008600
- Igf2 (insulin-like growth factor 2): IDA PMID:18778817
- Il18 (interleukin 18): IEP PMID:21920610
- Lcmt1 (leucine carboxyl methyltransferase 1): ISO from CTD PMID:17724024
- Lif (LIF, interleukin 6 family cytokine): ISO from CTD PMID:23409146
- Map3k7 (mitogen activated protein kinase kinase kinase 7): ISO PMID:22972987
- Mir105 (microRNA 105): ISO from CTD PMID:35038060
- Parg (poly (ADP-ribose) glycohydrolase): ISO from CTD PMID:15591342
- Sall1 (spalt-like transcription factor 1): ISO PMID:11688560
- Sall4 (spalt-like transcription factor 4): ISO PMID:16790473
- Slc31a1 (solute carrier family 31 member 1): ISO from CTD PMID:11391004
- Tab2 (TGF-beta activated kinase 1/MAP3K7 binding protein 2): ISO PMID:22972987
- Tnfrsf1a (TNF receptor superfamily member 1A): ISO PMID:22972987
- Ube2n (ubiquitin-conjugating enzyme E2N): ISO from CTD PMID:16738225

Further genes annotated to more specific terms (2):
- Padi6 (peptidyl arginine deiminase 6)
- Tle6 (TLE family member 6, subcortical maternal complex member)
